carbohydrate phosphorylation
Mus musculus, Gene Ontology annotations

The process of introducing a phosphate group into a carbohydrate, any organic compound based on the general formula Cx(H2O)y.

Identifier: GO:0046835
Parent terms: is a carbohydrate metabolic process; is a phosphorylation
Aspect: biological process
Evidence codes: IDA direct assay; IEA electronic annotation; IEP expression pattern; IMP mutant phenotype; ISO sequence orthology; ISS sequence or structural similarity

Genes annotated directly (14):
- Fggy (FGGY carbohydrate kinase domain containing): involved in, IEA; ISO
- Hk2 (hexokinase 2): acts upstream of or within, IMP PMID:10428828 | involved in, ISO; IEA
- Gck (glucokinase): acts upstream of or within, IDA PMID:141272; IDA PMID:3931624; IMP PMID:7556622; IMP PMID:7665557 | involved in, ISO
- Gnptg (N-acetylglucosamine-1-phosphotransferase, gamma subunit): involved in, ISS; ISO
- Tkfc (triokinase, FMN cyclase): involved in, IEA; ISO
- Rbks (ribokinase): involved in, IEA
- Hk1 (hexokinase 1): involved in, IMP PMID:27374331; ISO; IEA
- Gnptab (N-acetylglucosamine-1-phosphate transferase, alpha and beta subunits): acts upstream of or within, IMP (occurs in brain) PMID:17652091 | involved in, IEA; ISO
- Galk1 (galactokinase 1): involved in, IEA; ISO
- Pomk (protein-O-mannose kinase): involved in, ISS; IEA; ISO
- Pfkfb1 (6-phosphofructo-2-kinase/fructose-2,6-biphosphatase 1): involved in, ISO
- Fcsk (fucose kinase): involved in, IDA PMID:14686921
- Galk2 (galactokinase 2): involved in, IEA
- Epm2a (epilepsy, progressive myoclonic epilepsy, type 2 gene alpha): involved in, IEP PMID:18852261
